microRNA set: ErbB signaling pathway
Species: Homo sapiens
Database: miEAA, miRPathDB KEGG mature

microRNAs (105):
- hsa-miR-30a-3p
- hsa-miR-3134
- hsa-miR-668-3p
- hsa-miR-193a-3p
- hsa-miR-6802-5p
- hsa-miR-203a-3p
- hsa-miR-200a-3p
- hsa-miR-184
- hsa-miR-208b-3p
- hsa-miR-4260
- hsa-miR-451a
- hsa-miR-4524a-5p
- hsa-let-7c-5p
- hsa-miR-5572
- hsa-miR-4418
- hsa-miR-1268a
- hsa-miR-125a-5p
- hsa-miR-188-5p
- hsa-miR-124-3p
- hsa-miR-155-5p
- hsa-miR-203a-5p
- hsa-miR-4527
- hsa-miR-323a-3p
- hsa-miR-199a-5p
- hsa-miR-4732-5p
- hsa-miR-145-5p
- hsa-miR-450a-2-3p
- hsa-miR-1268b
- hsa-miR-7-5p
- hsa-miR-132-3p
- hsa-miR-30e-3p
- hsa-miR-7107-3p
- hsa-miR-4999-5p
- hsa-miR-126-3p
- hsa-miR-34a-5p
- hsa-miR-4524b-5p
- hsa-miR-487b-3p
- hsa-miR-125b-5p
- hsa-miR-15a-5p
- hsa-miR-196b-5p
- hsa-miR-29a-3p
- hsa-miR-221-3p
- hsa-miR-365a-3p
- hsa-miR-23b-3p
- hsa-miR-448
- hsa-miR-2861
- hsa-miR-6853-5p
- hsa-miR-224-5p
- hsa-miR-139-5p
- hsa-miR-497-5p
- hsa-miR-6753-3p
- hsa-miR-134-5p
- hsa-miR-509-3-5p
- hsa-miR-219a-5p
- hsa-miR-22-3p
- hsa-miR-1537-5p
- hsa-miR-152-3p
- hsa-miR-550a-3p
- hsa-miR-6503-5p
- hsa-miR-155-3p
- hsa-miR-543
- hsa-miR-4643
- hsa-miR-15b-5p
- hsa-miR-542-3p
- hsa-miR-135a-5p
- hsa-miR-6891-3p
- hsa-miR-378a-3p
- hsa-miR-4718
- hsa-let-7f-2-3p
- hsa-miR-101-3p
- hsa-miR-196b-3p
- hsa-miR-27a-3p
- hsa-miR-624-5p
- hsa-miR-5692b
- hsa-miR-143-3p
- hsa-miR-9-3p
- hsa-miR-6072
- hsa-let-7a-5p
- hsa-miR-195-5p
- hsa-miR-585-3p
- hsa-miR-19a-3p
- hsa-miR-98-5p
- hsa-miR-424-5p
- hsa-miR-6838-5p
- hsa-miR-708-5p
- hsa-miR-509-5p
- hsa-miR-138-5p
- hsa-miR-200b-3p
- hsa-miR-663a
- hsa-miR-16-5p
- hsa-miR-744-5p
- hsa-miR-429
- hsa-miR-494-3p
- hsa-miR-193a-5p
- hsa-miR-433-3p
- hsa-miR-30d-3p
- hsa-miR-7109-3p
- hsa-miR-200c-3p
- hsa-miR-5692c
- hsa-miR-29b-3p
- hsa-miR-33b-5p
- hsa-miR-4632-3p
- hsa-miR-422a
- hsa-miR-4689
- hsa-miR-625-3p
